# divalent inorganic cation transmembrane transporter activity (GO:0072509)

Organism: Saccharomyces cerevisiae
Source: YeastEnrichr library GO Molecular Function 2018
Set type: genes annotated to a Gene Ontology molecular function

Genes (16):
- COT1 (metal cation transporter COT1)
- ATX2 (Mn(2+) transporter ATX2)
- ZRT1 (high-affinity Zn(2+) transporter ZRT1)
- ZRT3 (Zn(2+) transporter ZRT3)
- MRS2 (Mrs2p)
- ZRT2 (low-affinity Zn(2+) transporter ZRT2)
- ZRC1 (Zn(2+) transporter ZRC1)
- MNR2 (putative Mg(2+) transporter MNR2)
- BPT1 (ATP-binding cassette bilirubin transporter BPT1)
- MME1 (Mme1p)
- MFM1 (Mfm1p)
- ZRG17 (Zn(2+) transporter ZRG17)
- GDT1 (putative ribosome biosynthesis protein GDT1)
- MSC2 (metal cation transporter MSC2)
- CCC1 (Ccc1p)
- YKE4 (Zn(2+) transporter YKE4)
